# Neonatal hepatitis

Organism: Homo sapiens
Source: Enrichr library DisGeNET
Set type: genes associated with a disease
Resource: https://www.disgenet.org

Genes (12):
ABCB11, AMACR, ATP8B1, GOLM1, HSD3B7, SERPINA1, SLC25A13, SPINT1, SPP1, TFAM, VIPAS39, VPS33B
